Organism: Homo sapiens
Source: DSigDB
Evidence: kinase inhibitor profiling, RBC panel

Targets (12):
- CDK5 (cyclin dependent kinase 5): 0.21% of control activity at 0.5uM; 2.54% of control activity at 0.5uM
- CDK1 (cyclin dependent kinase 1): 10.34% of control activity at 0.5uM; 5.65% of control activity at 0.5uM
- AURKA (aurora kinase A): 13.01% of control activity at 0.5uM
- JAK1 (Janus kinase 1): 5.19% of control activity at 0.5uM
- AURKB (aurora kinase B): 11.7% of control activity at 0.5uM
- CDK2 (cyclin dependent kinase 2): 2.21% of control activity at 0.5uM; 7.15% of control activity at 0.5uM
- TYK2 (tyrosine kinase 2): 0.88% of control activity at 0.5uM
- NUAK1 (NUAK family kinase 1): 3.29% of control activity at 0.5uM
- MAP3K2 (mitogen-activated protein kinase kinase kinase 2): 11.34% of control activity at 0.5uM
- GSK3A (glycogen synthase kinase 3 alpha): 9.59% of control activity at 0.5uM
- JAK3 (Janus kinase 3): 8.5% of control activity at 0.5uM
- TAOK2 (TAO kinase 2): 8.92% of control activity at 0.5uM

Compound: Aurora Kinase/Cdk Inhibitor
